Organism: Homo sapiens
Source: Gene Ontology annotations
Aspect: molecular function
Evidence codes: IBA biological aspect of ancestor; IDA direct assay

Genes annotated directly (13):
- RFC4 (replication factor C subunit 4): contributes to, IDA PMID:12930902
- WRNIP1: enables, IBA
- PIF1: enables, IDA PMID:16522649
- POLQ (DNA polymerase theta): enables, IDA PMID:14576298
- CHTF18 (chromosome transmission fidelity factor 18): contributes to, IDA PMID:12930902; IBA
- DNA2: enables, IDA PMID:16595799; IDA PMID:16595800
- HELQ: enables, IBA
- RFC3 (replication factor C subunit 3): contributes to, IDA PMID:12930902
- RFC2 (replication factor C subunit 2): contributes to, IDA PMID:12930902
- DSCC1 (DNA replication and sister chromatid cohesion 1): contributes to, IDA PMID:12930902
- CHTF8 (chromosome transmission fidelity factor 8): contributes to, IDA PMID:12930902
- RFC5 (replication factor C subunit 5): contributes to, IDA PMID:12930902
- HELB: enables, IDA PMID:12181327; IBA

Genes annotated directly: contributes to, IBA (7):
MCM2, MCM3, MCM4, MCM5, MCM7, MCM8, MCM9

Further genes annotated to more specific terms (2):
DHX9, MCM6

GO term: single-stranded DNA helicase activity
Catalysis of the reaction: ATP + H2O = ADP + phosphate, in the presence of single-stranded DNA; drives the unwinding of a DNA helix.
Identifier: GO:0017116
Synonyms: single-stranded DNA-dependent ATP-dependent DNA helicase activity; single-stranded DNA-dependent ATPase activity; ssDNA-dependent ATP-dependent DNA helicase activity; ssDNA-dependent ATPase activity
Parent terms: is a DNA helicase activity
Child terms with annotated genes: single-stranded 3'-5' DNA helicase activity (3)
